Organism: Mus musculus
Source: Gene Ontology annotations
Aspect: biological process
Evidence codes: IDA direct assay; IEA electronic annotation; ISO sequence orthology; ISS sequence or structural similarity

Genes annotated directly (11):
- Ahrr (aryl-hydrocarbon receptor repressor): involved in, IDA PMID:19251700
- Arnt (aryl hydrocarbon receptor nuclear translocator): involved in, IDA PMID:19251700
- Cdkn2a (cyclin dependent kinase inhibitor 2A): involved in, ISO
- Hdac4 (histone deacetylase 4): involved in, ISS; ISO
- Pias1 (protein inhibitor of activated STAT 1): involved in, ISS; ISO; IEA
- Pias3 (protein inhibitor of activated STAT 3): involved in, ISS; IEA; ISO
- Pias4 (protein inhibitor of activated STAT 4): involved in, ISS; IEA; ISO
- Rasd2 (RASD family, member 2): involved in, ISO; IEA
- Rwdd3 (RWD domain containing 3): involved in, IEA; ISS; ISO
- Tollip (toll interacting protein): involved in, ISO; IEA
- Traf7 (TNF receptor-associated factor 7): acts upstream of or within, IDA PMID:16162816

Genes annotated directly: involved in, IEA; ISO (4):
- Mul1 (mitochondrial ubiquitin ligase activator of NFKB 1)
- Gnl3 (guanine nucleotide binding protein nucleolar 3)
- Uba2 (ubiquitin-like modifier activating enzyme 2)
- Sae1 (SUMO1 activating enzyme subunit 1)

GO term: positive regulation of protein sumoylation
Any process that activates or increases the frequency, rate or extent of the addition of SUMO groups to a protein.
Identifier: GO:0033235
Synonyms: positive regulation of sumoylation
Parent terms: is a regulation of protein sumoylation; is a positive regulation of protein modification by small protein conjugation or removal
Regulates: positively regulates protein sumoylation
